Organism: Rattus norvegicus
Source: Rat Genome Database disease ontology annotations
Evidence codes: ISO sequence orthology

Genes annotated directly (1):
- Dnajb11 (DnaJ heat shock protein family (Hsp40) member B11): ISO from OMIM; ISO from ClinVar PMID:25741868

Disease: polycystic kidney disease 6
An autosomal dominant polycystic kidney disease characterized by the development of multiple small renal cysts and progression to renal insufficiency or end-stage renal disease (ESRD) most often after the sixth decade that has material basis in heterozygous mutation in the DNAJB11 gene on chromosome 3q27.
Identifier: DOID:0060951
Synonyms: DNAJB11-RELATED CONDITION; PKD6; Polycystic Kidney Disease 6 with or without Polycystic Liver Disease
Parent terms: is a autosomal dominant polycystic kidney disease
